microRNA set: mitochondrial RNA catabolic process (GO:0000957)
Species: Mus musculus
Database: miEAA, GO Annotations indirect mature

microRNAs (1):
- mmu-miR-27a-3p
